CID 138805970
Homo sapiens, Probes & Drugs

Targets (4):
- RPS6KA1 (ribosomal protein S6 kinase A1): biochemical pActivity 7.63
- RPS6KA2 (ribosomal protein S6 kinase A2): biochemical pActivity 4.03
- RPS6KA3 (ribosomal protein S6 kinase A3): biochemical pActivity 8.22
- RPS6KA6 (ribosomal protein S6 kinase A6): biochemical pActivity 8.1
